Kinome_3637
Homo sapiens, DSigDB

Evidence: kinase inhibitor profiling, Roche panel

Targets (1):
- CLK4 (CDC like kinase 4): Ki 10.0 nM
